Organism: Homo sapiens
Source: Harmonizome dataset Roadmap Epigenomics Histone Modification Site Profiles
Set type: histone modification site profile
Association: gene-histone modification site profile associations by modification of histone near gene in cell or tissue
Measurement: histone DNA-binding by ChIP-seq

Genes (232):
ACOXL ADAM20 ADAM32 ADGRG2 ADGRG4 ALOX15B AMER1 AMOT APEX2 ARAF ARHGAP36 ARHGAP39 ARHGAP6 ARHGAP8 ARMCX5 BAAT BEX3 BEX4 BOLL BRCC3 CASK CCDC140 CCDC144A CCDC144BP CCDC144CP
CCER1 CD99L2 CDC27 CEACAM19 CEP15 CFAP144P1 CGAS CHM CMC4 CMTM1 CMYA5 CNKSR2 COX7B CT45A1 CYP2D6 CYP4F29P DACH2 DCAF12L1 DCAF4L2 DCAF8L1 DEFB118 DGKK DKC1 DNAAF6 DOCK2
ELF4 ERVMER34-1 ESX1 FABP5 FAM199X FAM47A FAM47B FAM47C FAM50A FMR1 FOXP3 FSIP2 FTMT FUNDC2 G6PD GABRQ GATM GK GLS2 GPC3 GPR50 H2AC2P HCCS HDAC6 HDGFL1
HOXA4 HOXC13 HOXC4 HOXC5 HOXC6 HSP90AB3P HSPA7 IL36B INGX JADE3 KIF4A KIR3DL3 KRTAP19-2 L1TD1 LANCL3 LILRB4 LINC02875 LOC100129520 LOC100287704 LOC100287834 LOC100288814 LOC100303749 LOC100500773 LOC100505912 LOC285593
LOC441601 LOC644936 LONRF3 LRG1 MAGEA4 MAGEB2 MAGEC3 MAP7D2 MBNL3 MIR127 MIR218-2 MIR23C MIR3121 MIR3141 MIR3150A MIR3150B MIR323B MIR3689D1 MIR369 MIR409 MIR412 MIR4255 MIR4420 MIR615 MIR890
MSL3B MSX2 MTCP1 MTRNR2L7 MTRNR2L8 MYF5 MYH14 MYL12A NACA4P NALF2 NAP1L6P NDN NEUROD1 NKAP NKAPL NLRP4 NOS3 NRK NUDT10 OLIG1 OPHN1 OR10H3 OR1F2P OR2Z1 OR4K14
OTUD6A PABIR2 PABPC3 PCDHA6 PCDHGC4 PDZD11 PDZD4 PGK1 PGRMC1 PHF6 PHKA2 PLP2 POM121L12 POM121L2 POTEH POU5F1B PPCS PQBP1 PRAC2 PRAF2 PRSS38 RAB33A RAB41 RAP2C RASSF10
RENBP RIMBP2 ROCK1P1 RPA4 RTL8B SAGE1 SCML2 SHANK2 SLC22A15 SLC6A10P SLC9A6 SLFN12L SMARCA1 SMIM10L2B SNAR-C3 SNORA11B SNORD61 SNX16 SP5 SPACA1 SPACA7 SPATA31H1 SRPX SSX8P SUMO1P3
TBC1D21 TBC1D25 TBX3 TDRD6 TFDP3 THOC2 TMED11P TMEM185A TMEM47 TRIM60 TTC34 TXNRD1 UXT VMA21 WDR13 WDR44 WNK3 YY2 ZAR1 ZBTB20-AS1 ZBTB33 ZC4H2 ZIC3 ZMAT1 ZMYND12
ZNF41 ZNF439 ZNF449 ZNF501 ZNF80 ZPBP2 ZXDA

Gene list: H3K9me3_Neurosphere Cultured Cells Ganglionic Eminence Derived
